# hereditary spastic paraplegia 30A

Organism: Xenopus tropicalis
Source: Alliance of Genome Resources disease annotations
Evidence codes: IEA electronic annotation

A hereditary spastic paraplegia 30 that has material basis in heterozygous mutation in the KIF1A gene on chromosome 2q37.

Associated genes (1):
- kif1a (kinesin family member 1A): implicated via orthology, IEA based on KIF1A (Hsa)

Identifier: DOID:0070647
Synonyms: autosomal dominant spastic paraplegia 30; autosomal dominant spastic paraplegia 30A; spastic paraplegia 30A; SPG30A
Parent terms: is a autosomal dominant disease; is a hereditary spastic paraplegia 30
